Disease: Corpus Luteum Cyst
Species: Homo sapiens
Database: DisGeNET, all sources
UMLS: C0010093
Class: Disease or Syndrome

Score 0.3 or more (35):
- AGTR2 (angiotensin II receptor type 2)
- AMELY (amelogenin Y-linked)
- ANG (angiogenin)
- C1QB (complement C1q B chain)
- CACNB3 (calcium voltage-gated channel auxiliary subunit beta 3)
- MS4A1 (membrane spanning 4-domains A1)
- CDH3 (cadherin 3)
- COL11A1 (collagen type XI alpha 1 chain)
- CYP17A1 (cytochrome P450 family 17 subfamily A member 1)
- CFD (complement factor D)
- GABRA1 (gamma-aminobutyric acid type A receptor subunit alpha1)
- GPR34 (G protein-coupled receptor 34)
- IHH (Indian hedgehog signaling molecule)
- MFAP2 (microfibril associated protein 2)
- NFKB1 (nuclear factor kappa B subunit 1)
- PRKN (parkin RBR E3 ubiquitin protein ligase)
- PEX14 (peroxisomal biogenesis factor 14)
- PTGER4 (prostaglandin E receptor 4)
- PTGS1 (prostaglandin-endoperoxide synthase 1)
- RPL5 (ribosomal protein L5)
- SFRP4 (secreted frizzled related protein 4)
- NR2F1 (nuclear receptor subfamily 2 group F member 1)
- TMOD1 (tropomodulin 1)
- MADCAM1 (mucosal vascular addressin cell adhesion molecule 1)
- NMT2 (N-myristoyltransferase 2)
- NXPH2 (neurexophilin 2)
- TMEM59L (transmembrane protein 59 like)
- TMBIM4 (transmembrane BAX inhibitor motif containing 4)
- MAGOHB (mago homolog B, exon junction complex subunit)
- IARS2 (isoleucyl-tRNA synthetase 2, mitochondrial)
- GKN1 (gastrokine 1)
- TIMD4 (T cell immunoglobulin and mucin domain containing 4)
- FGD2 (FYVE, RhoGEF and PH domain containing 2)
- ATP6V0D2 (ATPase H+ transporting V0 subunit d2)
- UOX (urate oxidase (pseudogene))

Score below 0.1, mostly text-mined (1):
- FOXL2 (forkhead box L2)
